# regulation of mitochondrial membrane potential (GO:0051881)

Organism: Mus musculus
Source: miEAA, GO Annotations indirect mature

microRNAs (69):
mmu-miR-10a-5p mmu-miR-10b-5p mmu-miR-1187 mmu-miR-1192 mmu-miR-1195 mmu-miR-1199-5p mmu-miR-122-5p mmu-miR-125b-5p mmu-miR-133a-3p mmu-miR-139-5p mmu-miR-15a-5p mmu-miR-16-5p mmu-miR-17-5p mmu-miR-181a-5p mmu-miR-1904 mmu-miR-1952 mmu-miR-195a-5p mmu-miR-1a-3p mmu-miR-204-5p mmu-miR-210-3p mmu-miR-21a-5p mmu-miR-23a-3p mmu-miR-24-3p mmu-miR-27a-3p mmu-miR-297a-5p
mmu-miR-298-5p mmu-miR-29b-3p mmu-miR-301b-3p mmu-miR-3065-5p mmu-miR-3082-5p mmu-miR-3089-5p mmu-miR-3098-3p mmu-miR-3099-3p mmu-miR-30e-5p mmu-miR-3105-3p mmu-miR-324-3p mmu-miR-339-5p mmu-miR-340-5p mmu-miR-34a-5p mmu-miR-363-5p mmu-miR-421-5p mmu-miR-429-3p mmu-miR-449a-5p mmu-miR-466a-5p mmu-miR-466d-5p mmu-miR-466e-5p mmu-miR-466i-5p mmu-miR-466k mmu-miR-466l-5p mmu-miR-466p-5p
mmu-miR-467a-5p mmu-miR-495-3p mmu-miR-497a-5p mmu-miR-503-5p mmu-miR-5119 mmu-miR-5135 mmu-miR-582-5p mmu-miR-652-3p mmu-miR-665-3p mmu-miR-668-3p mmu-miR-677-5p mmu-miR-706 mmu-miR-709 mmu-miR-713 mmu-miR-759 mmu-miR-7b-5p mmu-miR-804 mmu-miR-875-5p mmu-miR-876-5p
